Organism: Homo sapiens
Source: DGIdb

Targets (6):
- CYP2C19 (cytochrome P450 family 2 subfamily C member 19): PharmGKB
- TFAP2A (transcription factor AP-2 alpha): NCI
- TLR4 (toll like receptor 4): NCI
- IL6 (interleukin 6): NCI
- AKT1 (AKT serine/threonine kinase 1): inhibitor; TALC
- ABCB1 (ATP binding cassette subfamily B member 1): DTC

Compound: NELFINAVIR
